# Trps1 (transcriptional repressor GATA binding 1)

Organism: Mus musculus
Source: TransmiR v3, ChIP-seq

Level 1: binding at a predicted promoter (1):
mmu-mir-101c
